Organism: Candida parapsilosis CDC317
Source: Gene Ontology annotations
Aspect: molecular function
Evidence codes: IEA electronic annotation

Genes annotated directly (2):
- CPAR2_208190 (uncharacterized protein): enables, IEA
- PHO89 (Pho89p): enables, IEA

GO term: phosphate transmembrane transporter activity
Enables the transfer of phosphate ions from one side of a membrane to the other, up its concentration gradient. The transporter binds the solute and undergoes a series of conformational changes. Transport works equally well in either direction and is driven by a chemiosmotic source of energy. Secondary active transporters include symporters and antiporters.
Identifier: GO:0005315
Synonyms: inorganic phosphate transmembrane transporter activity
Parent terms: is a secondary active transmembrane transporter activity
